Transcription factor: ZXDA (zinc finger X-linked duplicated A)
Species: Homo sapiens
Database: ChEA3 tissue library, lymphatic
Content: genes co-expressed with the factor in samples of this tissue

Co-expressed genes (300):
ANKRD30B, LMBR1, EIF1AD, RP11-176H8.1, TMOD2, ADAM17, FARP2, USP24, MID2, GPR137C, KLHL24, PLEKHA8, HECTD1, ZDHHC23, C22orf23, ARL10, SAMD8, DPP8, AC005086.3, CEMIP2, DENND2C, SNX25, ZDBF2, FRYL, PANK3,
ZNF623, SLC9D1, ZNF805, MACF1, SLC1A6, EXOSC6, DYRK1A, MTOR, UTRN, RP11-142C4.5, GCNT2, SACS, SETX, PDE8A, PP2D1, XPO4, APC, PPP1R16B, HLCS, RP11-155N3.4, TCF4, TMEM65, TOR1AIP2, PCDHGB3, ZYG11B,
HOOK3, RABGAP1, RBM15, MCC, RPS20P31, HERC1, RAB43P1, ATP6V0A2, PHACTR2, NBAS, ZNF616, USP13, NALCN, PIEZO2, ZNF792, MDN1, RO60, RPL7AP10, CDK17, PPP1R1AP1, RP11-274B21.1, ELK4, ZNF451, RBSN, IRGQ,
SH3TC2, INO80, SLC2A3P1, SLC9A6, MTR, ZC3HAV1L, CEP68, RP11-383J24.2, PRSS48, AKT3, ZSWIM1, AGO1, CTB-159G17.4, USP25, ICA1L, SNRPBP1, SLC24A1, ANKLE2, AC096921.2, UGT8, PAFAH1B2, RASGRP3, PDP1, DYNC1H1, FAM174B,
GNAT3, ZNF557, RPL12P24, SPTBN1, RP11-188C12.2, ZNF587B, MMRN1, ADAMTS6, KCTD20, MYSM1, VPS13D, P4HA3, UBR4, SLC60A1, RP4-673D20.3, ZNF562, KLHL9, OTUD3, TEKT1, CYP2AC1P, SPTAN1, ZNF415P1, RBM17P2, SHROOM4, CRISP2,
NR3C2, RP11-43P8.2, PGM2L1, ZBTB6, SH2D6, RP11-484L7.2, KDM7A, RP11-455G16.1, SPEN, OCLM, EFNA5, GTF2A1, PCDHGB4, RP11-9G10.1, CTC-470E21.1, THSD7A, WHAMMP2, CCNT1, C12orf71, ATP8A1, THBS1, KRR1P1, HEY1, RP11-694I15.7, CTNNB1,
PLEKHA1, SLC4A7, KCNIP1, SERAC1, RP1-27O5.3, ITGB3, CNTNAP3P2, RP5-1049G16.4, DOCK9, STRN, SNRPGP4, RPL31P58, UBQLN1, GXYLT1P3, ELAPOR2, TCP11L2, SLC26A5, CLDN20, RSPRY1, REV1, TTC21B, TGFBRAP1, RP11-438J1.1, ZNF416, PRDX2P3,
MEGF11, POFUT4, FLT4, RNF41, FAM151B, RP11-712B9.6, CEP192, RPL17P17, BIRC6, ZCCHC2, ASB14, CTD-2146O16.1, SLC30A7, CARNMT1, TNKS, PPFIBP1, FBXO39, MOV10L1, AC005943.2, RELN, RP11-861L17.2, YPEL2, APELA, TRIM37, NFIB,
ZNF79, LRRC8C, MYO5A, MYCBP2, RP11-597D13.7, LEMD3, ZNF124, EXOC6B, RP11-731D1.3, FNBP1P1, OTULIN, SMCR8, DENND11, CYP26C1, PDE4B, ZNF772, AP1S3, PLLP, CTDP1, ZNF543, ATP6V1A, ATP11B, BACH1, LIMS3, PRKCE,
SYDE2, B3GALNT2, ZNF284, LHX4, PDZD8, ARFGEF1, TRIP12, RP11-386I23.1, RP11-731D1.1, LRCH1, ZNF681, AL358113.1, FRMD8, VPS13C, ARHGEF12, RC3H2, CACUL1, ZDHHC14, TFPI, RP11-302M6.4, UBE2CP3, TMEFF1, AP003068.18, CYP51A1P3, TXNDC5,
RBM27, PPEF2, ZNF426, MYH10, DFFB, AC109631.1, RUBCN, RPL34P21, RANBP2, GRM6, TENT4B, SESN3, NRP2, TCP11L1, HTR3B, GCNT2P1, MYLK2, PLA2G10, NUP98, ZNF175, RLF, RP11-477L16.2, TMC2, GNS, RP11-598P20.3,
TNRC6B, ZNF746, ENPP7P8, ZNF510, EDNRB, KBTBD11, SULT1C4, EPHB4, UTP20, INTS2, ZFX, RELL1, RP1-130L23.1, CTD-3092A11.1, GJA1, WHAMM, TEX10, RP11-21G15.1, HBP1, AHCTF1, CH507-236L23.2, CH507-338C24.2, C6orf163, ZNF264, RP11-179D22.1
